Organism: Homo sapiens
Source: miEAA, miRTarBase mature

microRNAs (10):
hsa-miR-1247-3p hsa-miR-1304-3p hsa-miR-1976 hsa-miR-4279 hsa-miR-4722-3p hsa-miR-4772-3p hsa-miR-498-5p hsa-miR-6727-3p hsa-miR-6747-3p hsa-miR-6890-3p

microRNA set: GJA9
